GO term: negative regulation of canonical Wnt signaling pathway
Species: Xenopus tropicalis
Database: Gene Ontology annotations
Description: Any process that decreases the rate, frequency, or extent of the Wnt signaling pathway through beta-catenin, the series of molecular signals initiated by binding of a Wnt protein to a frizzled family receptor on the surface of the target cell, followed by propagation of the signal via beta-catenin, and ending with a change in transcription of target genes.
Identifier: GO:0090090
Synonyms: negative regulation of canonical Wnt receptor signaling pathway; negative regulation of canonical Wnt receptor signalling pathway; negative regulation of canonical Wnt-activated signaling pathway; negative regulation of Wnt receptor signaling pathway through beta-catenin
Parent terms: is a negative regulation of Wnt signaling pathway; is a regulation of canonical Wnt signaling pathway
Regulates: negatively regulates canonical Wnt signaling pathway
Aspect: biological process
Evidence codes: IBA biological aspect of ancestor; IEA electronic annotation; IGI genetic interaction; IMP mutant phenotype; ISS sequence or structural similarity

Genes annotated directly (4):
- axin2 (axin 2): acts upstream of or within, IEA | involved in, IBA
- nkd1 (naked cuticle homolog 1): acts upstream of or within, IMP (part of somatic muscle development; part of somitogenesis) PMID:15687260; IMP PMID:16567647; IEA
- ppp2r3a (protein phosphatase 2 regulatory subunit B''alpha): acts upstream of or within, IGI with UniProtKB:Q06190 (part of somatic muscle development; part of somitogenesis) PMID:15687260
- znrf3 (zinc and ring finger 3): acts upstream of or within, ISS | involved in, IBA

Genes annotated directly: acts upstream of or within, ISS (5):
- wnt11 (Wnt family member 11)
- nphp3 (nephronophthisis 3 (adolescent))
- amer2 (APC membrane recruitment protein 2)
- vangl2 (VANGL planar cell polarity protein 2)
- sox9 (SRY-box 9)

Genes annotated directly: acts upstream of or within, IEA (7):
- axin1 (axin 1)
- ctnnbip1 (catenin beta interacting protein 1)
- frzb (frizzled related protein)
- nphp4 (nephrocystin 4)
- nphp4.2 (nephronophthisis 4, gene 2)
- sdhaf2 (succinate dehydrogenase complex assembly factor 2)
- sfrp4 (secreted frizzled related protein 4)

Genes annotated directly: involved in, IBA (28):
- dkkx (dickkopf x)
- draxin (dorsal inhibitory axon guidance protein)
- tle4 (TLE family member 4, transcriptional corepressor)
- dact3 (dishevelled binding antagonist of beta catenin 3)
- gsk3a (glycogen synthase kinase 3 alpha)
- stk3 (serine/threonine kinase 3)
- tpbg (trophoblast glycoprotein)
- dkk2 (dickkopf WNT signaling pathway inhibitor 2)
- dkk1 (dickkopf WNT signaling pathway inhibitor 1)
- sox17a (SRY-box 17 alpha)
- tle1 (transducin like enhancer of split 1)
- otud5 (OTU deubiquitinase 5)
- lzts2 (leucine zipper, putative tumor suppressor 2)
- tmem131l (transmembrane 131 like)
- tmem170b (transmembrane protein 170B)
- dab2 (Dab, mitogen-responsive phosphoprotein, homolog 2)
- LOC100493204
- tle2 (transducin like enhancer of split 2)
- notum (notum, palmitoleoyl-protein carboxylesterase)
- gsk3b (glycogen synthase kinase 3 beta)
- csnk1a1 (casein kinase 1 alpha 1)
- ptpro (protein tyrosine phosphatase, receptor type O)
- tcf7l2 (transcription factor 7 like 2)
- apc (adenomatous polyposis coli)
- apc2 (adenomatosis polyposis coli 2)
- tmem88 (transmembrane protein 88)
- dkk3 (dickkopf WNT signaling pathway inhibitor 3)
- LOC116406464
